sensory perception of touch
Caenorhabditis elegans, Gene Ontology annotations

The series of events required for an organism to receive a touch stimulus, convert it to a molecular signal, and recognize and characterize the signal. This is a neurological process. The perception of touch in animals is mediated by mechanoreceptors in the skin and mucous membranes and is the sense by which contact with objects gives evidence as to certain of their qualities. Different types of touch can be perceived (for example, light, coarse, pressure and tickling) and the stimulus may be external or internal (e.g. the feeling of a full stomach).

Identifier: GO:0050975
Synonyms: perception of touch; tactile sense; taction; tactition
Parent terms: is a sensory perception of mechanical stimulus
Child terms with annotated genes: detection of mechanical stimulus involved in sensory perception of touch (11)
Aspect: biological process
Evidence codes: IMP mutant phenotype

Genes annotated directly (3):
- lin-10 (Protein lin-10): involved in, IMP PMID:9753322
- alr-1 (Homeobox ARX homolog alr-1): involved in, IMP (occurs in touch receptor neuron) PMID:21368126
- pkc-1 (Protein kinase C;Protein kinase C-like 1B): involved in, IMP PMID:21143768

Further genes annotated to more specific terms (11):
- mec-12 (Detyrosinated tubulin alpha-3 chain)
- mec-1 (BPTI/Kunitz inhibitor domain-containing protein;CRE-MEC-1 protein;Papilin)
- mec-9 (Kunitz/Bovine pancreatic trypsin inhibitor domain protein)
- mec-2 (Band 7 domain-containing protein;Mechanosensory protein 2)
- mec-18 (AMP-binding domain-containing protein)
- mec-7 (Tubulin beta-1 chain)
- mec-6 (Mechanosensory abnormality protein 6)
- mec-15 (F-box/WD repeat-containing protein mec-15)
- mec-14 (NADP-dependent oxidoreductase domain-containing protein)
- mec-10 (Degenerin mec-10)
- mec-4 (Degenerin mec-4)
